# glossopharyngeal lobe

Organism: Danio rerio
Source: Alliance of Genome Resources curated wild-type expression
Aspect: zebrafish anatomy

Genes expressed here (8):
- grm8b (glutamate metabotropic receptor 8b): (Adult, RNA in situ) PMID:35769333
- kiss1ra (KISS1 receptor a): (Adult, immunohistochemistry) PMID:31471710
- oprk1 (opioid receptor, kappa 1): (Adult, RNA in situ) PMID:16842913
- oprd1b (opioid receptor, delta 1b): (Adult, RNA in situ) PMID:17170080
- septin8a (septin 8a): (Adult, RNA in situ) PMID:28414113
- pcdh19 (protocadherin 19): (Adult, RNA in situ) PMID:25612302
- auts2a (activator of transcription and developmental regulator AUTS2 a): (Juvenile:Days 30-44, RNA in situ) PMID:28626003
- septin8b (septin 8b): (Adult, RNA in situ) PMID:28414113

Identifier: ZFA:0000517
Synonyms: lobus glossopharyngei
Parent terms: is a anatomical entity; is a multi-tissue structure; part of medulla oblongata
